Organism: Homo sapiens
Source: Orphanet rare diseases and associated genes

Associated genes (3):
- COX7B (cytochrome c oxidase subunit 7B): disease-causing germline mutation(s), PMID:23122588
- HCCS (holocytochrome c synthase): disease-causing germline mutation(s), PMID:17033964
- NDUFB11 (NADH:ubiquinone oxidoreductase subunit B11): disease-causing germline mutation(s) (loss of function), PMID:25772934

Disease: Microphthalmia with linear skin defects syndrome
A rare X-linked, syndromic eye disorder characterized by ocular defects (microphthalmia, orbital cysts, corneal opacities) and linear skin dysplasia of the neck, head, and chin. Additional findings may include agenesis of corpus callosum, sclerocornea, chorioretinal abnormalities, hydrocephalus, seizures, intellectual deficit, and nail dystrophy.
Identifier: ORPHA:2556
Parent terms: is a Syndromic anorectal malformation; is a Syndromic microphthalmia-anophthalmia-coloboma; is a Rare developmental defect with skin/mucosae involvement; is a Multiple congenital anomalies/dysmorphic syndrome-intellectual disability; is a Genetic mixed dermis disorder; is a Genetic multiple congenital anomalies/dysmorphic syndrome-intellectual disability; is a Rare disease with glaucoma as a major feature; is a Mixed dermis disorder
